Gene list: Shox2
Species: Homo sapiens
Database: Harmonizome dataset MotifMap Predicted Transcription Factor Targets
Description: short stature homeobox 2. This gene is a member of the homeobox family of genes that encode proteins containing a 60-amino acid residue motif that represents a DNA binding domain. Homeobox genes have been characterized extensively as transcriptional regulators involved in pattern formation in both invertebrate and vertebrate species. Several human genetic disorders are caused by aberrations in human homeobox genes. This locus represents a pseudoautosomal homeobox gene that is thought to be responsible for idiopathic short stature, and it is implicated in the short stature phenotype of Turner syndrome patients. This gene is considered to be a candidate gene for Cornelia de Lange syndrome. Alternative splicing results in multiple transcript variants. [provided by RefSeq, Jul 2009] (NCBI Entrez Gene Database, 6474)
Set type: transcription factor
Association: target gene-transcription factor associations predicted using known transcription factor binding site motifs
Measurement: association by computational motif search

Genes (31):
PDE7B, INPPL1, SLC28A3, BARHL2, PRSS56, ANKS1A, KALRN, FGF8, TLE4, SF1, NCAM1, HOXC12, COL1A2, MARCKS, PCDH11X, SIPA1L1, TTLL11, STAC3, MITF, ATP6V1B1, CASP7, DPH1, ARHGAP44, SMARCAD1, NR2F1,
THTPA, DOCK2, CYTH2, CADM1, AGAP3, PPP1R1B
